normocytic anemia
Homo sapiens, Rat Genome Database disease ontology annotations

An anemia that is characterized by circulating red blood cells that are the same size and have a normal red color and a mean corpuscular volume (MCV) between 80 and 100 fL.

Identifier: DOID:720
Synonyms: Normocytic normochromic anemia
Parent terms: is a anemia
Child terms with annotated genes: aplastic anemia (138); hemolytic anemia (302)
Further genes annotated only to more specific terms: 409
Evidence codes: IAGP association of genotype and phenotype

Genes annotated directly (9):
- CAMK2D (calcium/calmodulin dependent protein kinase II delta): IAGP from ClinVar PMID:25741868
- DNAJC21 (DnaJ heat shock protein family (Hsp40) member C21): IAGP from ClinVar PMID:25741868
- DOCK8 (dedicator of cytokinesis 8): IAGP from ClinVar PMID:25167861
- F10 (coagulation factor X): IAGP from ClinVar PMID:12028042
- G6PD (glucose-6-phosphate dehydrogenase): IAGP from ClinVar PMID:10571945
- HEPACAM (hepatic and glial cell adhesion molecule): IAGP from ClinVar PMID:25741868
- NT5C3A (5'-nucleotidase, cytosolic IIIA): IAGP from ClinVar PMID:25741868
- SCN5A (sodium voltage-gated channel alpha subunit 5): IAGP from ClinVar PMID:17905336
- TERT (telomerase reverse transcriptase): IAGP from ClinVar PMID:17785587
